Term: Finnish type amyloidosis
Species: Homo sapiens
Database: DISEASES (Jensen lab), knowledge channel; confidence from 1 to 5
Description: An amyloidosis that is characterized by abnormal deposits of amyloid protein that mainly affect the eyes, nerves and skin and has material basis in mutations in the gelsolin gene (GSN), and has symptom corneal lattice dystrophy, has symptom bilateral facial paralysis, has symptom cutis laxa.
Identifier: DOID:0050637
Synonyms: AGel amyloidosis; amyloid cranial neuropathy with lattice corneal dystrophy; amyloidosis 5; amyloidosis due to mutant gelsolin; amyloidosis V; cerebral amyloid angiopathy, GSN-related
Parent terms: is a primary cutaneous amyloidosis; is a lattice corneal dystrophy

Genes annotated directly (1):
- GSN (gelsolin): confidence 4, AmyCo | confidence 5, MedlinePlus

Genes annotated directly: confidence 4, AmyCo (7):
ACTA2 APCS APOE C3 C9 CST3 SERPINA1
